CCT3
Homo sapiens, Harmonizome dataset Pathway Commons Protein-Protein Interactions

chaperonin containing TCP1, subunit 3 (gamma). The protein encoded by this gene is a molecular chaperone that is a member of the chaperonin containing TCP1 complex (CCT), also known as the TCP1 ring complex (TRiC). This complex consists of two identical stacked rings, each containing eight different proteins. Unfolded polypeptides enter the central cavity of the complex and are folded in an ATP-dependent manner. The complex folds various proteins, including actin and tubulin. Alternate transcriptional splice variants have been characterized for this gene. In addition, a pseudogene of this gene has been found on chromosome 8. [provided by RefSeq, Aug 2010] (NCBI Entrez Gene Database, 7203)

Link: http://www.ncbi.nlm.nih.gov/gene/7203
Set type: interacting protein
Association: protein-protein associations from low-throughput or high-throughput protein-protein interaction data
Measurement: association by data aggregation

Genes (2472):
AAK1, AAMP, AARS1, AASS, ABCB7, ABCD1, ABCD3, ABCE1, ABCF1, ABCF3, ABT1, ACACA, ACACB, ACAD11, ACADM, ACADVL, ACAT1, ACIN1, ACLY, ACO2, ACOT8, ACOT9, ACOX1, ACP1, ACSL5,
ACSM3, ACTA1, ACTA2, ACTB, ACTBL2, ACTC1, ACTG1, ACTG2, ACTL6A, ACTN1, ACTN2, ACTN3, ACTN4, ACTR1A, ACTR1B, ACTR2, ACTR3, ADAMTSL4, ADK, ADNP, ADRM1, AFDN, AFG2A, AFG2B, AFG3L2,
AGBL1, AGK, AGL, AGO1, AGO2, AGO3, AGPAT5, AGPS, AGRN, AHCY, AHNAK, AHSA1, AHSG, AIFM1, AIMP1, AIMP2, AK2, AKAP1, AKAP11, AKAP5, AKAP7, AKAP8, AKAP8L, AKAP9, AKR7A2,
ALAD, ALB, ALDH18A1, ALDH1B1, ALDH1L2, ALDH2, ALDH3A2, ALDH8A1, ALDH9A1, ALDOA, ALDOC, ALG1, ALYREF, AMPD1, ANAPC1, ANAPC2, ANAPC7, ANK2, ANKFY1, ANKHD1, ANKLE2, ANKRD11, ANKRD12, ANKRD17, ANLN,
ANP32A, ANP32B, ANXA1, ANXA11, ANXA2, ANXA3, ANXA4, ANXA5, ANXA7, AP1B1, AP1G1, AP1G2, AP2A1, AP2B1, AP2M1, AP2S1, AP3B1, APBB1IP, APEH, APEX1, API5, APMAP, APOB, APOBEC3B, APOE,
APPL1, APRT, AQR, ARAP1, ARCN1, ARF1, ARF3, ARF4, ARF5, ARFGEF2, ARFIP1, ARG1, ARGLU1, ARHGAP4, ARHGEF1, ARHGEF2, ARHGEF7, ARID1A, ARL1, ARL2, ARPC3, ARRB1, ASAH1, ASF1A, ASPH,
ASS1, ATAD1, ATAD2, ATAD3A, ATAD3B, ATAD3C, ATF2, ATG16L1, ATG2B, ATG3, ATG4B, ATG5, ATG7, ATL3, ATM, ATP1A1, ATP1A2, ATP1A3, ATP1A4, ATP2A1, ATP2A2, ATP2A3, ATP2B1, ATP2B2, ATP2B3,
ATP2B4, ATP4A, ATP5F1A, ATP5F1B, ATP5F1C, ATP5F1D, ATP5ME, ATP5MF, ATP5MG, ATP5MK, ATP5PB, ATP5PD, ATP5PO, ATP6V1A, ATP6V1B2, ATP6V1G2, ATP6V1H, ATR, ATRX, ATXN10, ATXN2L, AURKA, AURKB, AZGP1, AZI2,
BABAM1, BABAM2, BAG2, BAG4, BAG6, BASP1, BAZ1A, BAZ1B, BBS1, BBS10, BBS12, BBS2, BBS4, BBS5, BBS7, BBS9, BCAP31, BCAS2, BCKDHA, BCL2L2-PABPN1, BCL7C, BCLAF1, BCR, BDH1, BEND4,
BID, BLM, BLVRB, BMI1, BMP2K, BOLA2, BRD2, BRD4, BRD7, BRD8, BRIX1, BSG, BTAF1, BUB1, BUB1B, BUB3, BYSL, BZW1, BZW2, C10orf90, C18orf32, C1QBP, C2CD5, CABLES1, CABLES2,
CACYBP, CAD, CALCOCO2, CALM1, CALML5, CALR, CALU, CAMK1D, CAMK2D, CAMK2G, CAMKK2, CAMKMT, CAND1, CANX, CAP1, CAPG, CAPN1, CAPN2, CAPNS1, CAPRIN1, CAPZA1, CAPZB, CARD10, CARD9, CARM1,
CARS1, CAT, CAVIN1, CAVIN3, CBL, CBR1, CBR3, CBX3, CCAR1, CCDC124, CCDC6, CCDC8, CCDC85C, CCDC86, CCN1, CCNA2, CCNB1, CCNC, CCND2, CCND3, CCNT1, CCT2, CCT4, CCT5, CCT6A,
CCT6B, CCT7, CCT8, CD2AP, CD44, CD81, CDC16, CDC20, CDC23, CDC27, CDC37, CDC42, CDC42EP1, CDC5L, CDC73, CDCA4, CDIPT, CDK1, CDK12, CDK18, CDK19, CDK2, CDK2AP1, CDK3, CDK4,
CDK5, CDK5RAP2, CDK8, CDK9, CDKN1A, CDKN1B, CDKN2A, CDKN2AIP, CDSN, CEBPZ, CEP43, CEP55, CEPT1, CFL1, CFTR, CHCHD1, CHCHD3, CHD1L, CHD3, CHD4, CHD7, CHD8, CHEK1, CHERP, CHI3L1,
CHLSN, CHMP2A, CHMP4B, CHTF18, CHTOP, CIRBP, CKAP4, CKAP5, CKB, CLASP1, CLGN, CLIC1, CLINT1, CLN6, CLNS1A, CLP1, CLPB, CLPP, CLPX, CLTA, CLTC, CLTCL1, CMBL, CMSS1, CNBP,
CNNM3, CNOT1, CNOT10, CNOT11, CNOT12, CNOT3, CNP, COASY, COL4A5, COL8A1, COLGALT1, COP1, COPA, COPB1, COPB2, COPE, COPG1, COPG2, COPS3, COPS4, COPS5, COPS6, COQ8A, CORO1C, CORO7,
COX6C, COXFA4, CPAP, CPNE3, CPOX, CPSF1, CPSF2, CPSF3, CPSF4, CPSF6, CPSF7, CPT1A, CRKL, CS, CSDE1, CSE1L, CSK, CSNK1A1, CSNK2A1, CSNK2B, CSTA, CSTB, CSTF3, CTBP1, CTBP2,
CTNNA1, CTNNB1, CTNND1, CTPS1, CTPS2, CTSA, CTSD, CTSH, CTTN, CTTNBP2, CTTNBP2NL, CUL1, CUL2, CUL3, CUL4A, CUL4B, CUL7, CUL9, CWC15, CWF19L1, CYB5R3, CYB5R4, CYC1, CYCS, CYFIP1,
CYFIP2, CYP2C8, CYP4Z2P, CYRIA, CYRIB, DAP3, DARS1, DARS2, DAZAP1, DBN1, DBR1, DBT, DCD, DCTN1, DCTN2, DDB1, DDOST, DDR1, DDRGK1, DDX1, DDX17, DDX18, DDX19A, DDX19B, DDX20,
DDX21, DDX23, DDX24, DDX27, DDX31, DDX39A, DDX39B, DDX3X, DDX3Y, DDX4, DDX41, DDX42, DDX46, DDX47, DDX5, DDX50, DDX52, DDX54, DDX55, DDX56, DDX6, DECR1, DEPDC7, DES, DGAT2L7P,
DHCR24, DHCR7, DHRS2, DHX15, DHX16, DHX30, DHX36, DHX38, DHX8, DHX9, DIAPH1, DIAPH3, DICER1, DIDO1, DIMT1, DIS3, DKC1, DLAT, DLD, DLG5, DLST, DMAP1, DNAJA1, DNAJA2, DNAJA3,
DNAJA4, DNAJB1, DNAJB11, DNAJB2, DNAJB6, DNAJC10, DNAJC13, DNAJC7, DNAJC9, DNALI1, DNM1, DNM1L, DNM2, DNM3, DNMT1, DNTTIP2, DOCK1, DOCK2, DOCK5, DOCK8, DOK1, DOK7, DPF2, DPM1, DPM3,
DPY30, DPYSL2, DRG1, DSC1, DSC2, DSG1, DSG4, DSP, DST, DTYMK, DUS3L, DUT, DYNC1H1, DYNC1I2, DYNC1LI1, DYNC1LI2, DYNLL1, DYNLL2, EBNA1BP2, ECH1, ECPAS, ECT2, EDC4, EEA1, EEF1A1,
EEF1A1P5, EEF1A2, EEF1AKMT3, EEF1B2, EEF1D, EEF1G, EEF2, EEFSEC, EFTUD2, EGFR, EHD1, EHD4, EHHADH, EHMT1, EIF2AK2, EIF2B1, EIF2B2, EIF2B3, EIF2B4, EIF2B5, EIF2D, EIF2S1, EIF2S2, EIF2S3, EIF3A,
EIF3B, EIF3C, EIF3D, EIF3E, EIF3F, EIF3G, EIF3H, EIF3I, EIF3K, EIF3L, EIF3M, EIF4A1, EIF4A2, EIF4A3, EIF4B, EIF4E, EIF4ENIF1, EIF4G1, EIF4G2, EIF4G3, EIF4H, EIF5A, EIF5A2, EIF5B, EIPR1,
ELAVL1, ELF2, ELMO2, ELOC, ELP1, EMD, EMG1, EML4, ENAH, ENO1, ENO2, EP400, EPB41L3, EPDR1, EPN1, EPPK1, EPRS1, EPS15, EPS15L1, EPS8L2, ERAL1, ERCC1, ERCC3, ERCC6L, ERGIC3,
ERLIN1, ERLIN2, ERO1A, ERP29, ERP44, ERRFI1, ESD, ESF1, ESYT1, ESYT2, ETF1, ETFA, ETFBKMT, ETV5, ETV6, EWSR1, EXOC1, EXOC2, EXOC3, EXOC4, EXOC5, EXOC7, EXOSC10, EXOSC3, EXOSC4,
EXOSC5, EXOSC6, EXOSC9, EZR, F7, FAF1, FAF2, FAM120A, FAM86B2, FAM91A1, FANCA, FANCD2, FANCI, FAR1, FARP1, FARSA, FARSB, FASN, FASTKD2, FAU, FBL, FBXO22, FBXO3, FBXO6, FBXW4,
FBXW7, FBXW8, FDFT1, FEN1, FER, FERMT1, FERMT3, FGFBP1, FGFR1OP2, FH, FHOD1, FIBP, FIP1L1, FKBP4, FKBP8, FLCN, FLG, FLG2, FLII, FLNA, FLNB, FLNC, FLOT1, FN1, FNIP1,
FOXK1, FOXK2, FSCN1, FTO, FTSJ3, FUBP1, FUBP3, FUS, FXR1, FYCO1, FYTTD1, G3BP1, G3BP2, GABARAP, GABARAPL1, GABARAPL2, GAK, GALK1, GAN, GANAB, GAPDH, GARS1, GART, GATAD2A, GATAD2B,
GCDH, GCFC2, GCN1, GDI2, GEMIN2, GEMIN4, GEMIN5, GEMIN6, GFAP, GFM1, GFPT1, GFPT2, GGH, GLO1, GLRX3, GLS, GLUD1, GLUD2, GLYATL3, GM2A, GMPS, GNA12, GNA13, GNA14, GNAI2,
GNAI3, GNAL, GNAO1, GNAS, GNAT3, GNB1L, GNB2, GNB3, GNL3, GOLGA2, GOLGA7, GOLGB1, GP1BB, GPC6, GPI, GPKOW, GPN3, GPRC5A, GPS2, GRB2, GRK2, GRK3, GRPEL1, GRWD1, GSDME,
GSK3A, GSK3B, GSN, GSPT1, GSTK1, GSTP1, GTF2B, GTF2I, GTF3C1, GTF3C2, GTF3C3, GTF3C4, GTF3C5, GTF3C6, GTPBP1, GTPBP10, GTPBP4, GUCY2F, GUF1, GULP1, GYG1, GYS1, H1-1, H1-10, H1-2,
H1-4, H1-5, H2AC19, H2AC4, H2BC13, H2BC21, H2BC3, H3-3A, H3-4, H3C2, H4C6, HACD3, HACL2, HADH, HADHA, HADHB, HARS1, HASPIN, HAT1, HAUS5, HAUS7, HAX1, HBA2, HBD, HBE1,
HBG1, HBG2, HBS1L, HBZ, HCFC1, HCFC2, HDAC1, HDAC11, HDAC2, HDAC3, HDAC5, HDAC6, HDLBP, HEATR1, HEATR3, HEBP1, HELLS, HERC2, HEXIM1, HEXIM2, HHIP, HIC2, HIGD1A, HIP1, HIP1R,
HIRA, HJURP, HK1, HK2, HKDC1, HLTF, HMGA1, HMGB1, HMGB2, HMGB3, HNF4A, HNRNPA0, HNRNPA1, HNRNPA2B1, HNRNPA3, HNRNPAB, HNRNPC, HNRNPCL1, HNRNPD, HNRNPDL, HNRNPF, HNRNPH1, HNRNPH2, HNRNPH3, HNRNPK,
HNRNPL, HNRNPLL, HNRNPM, HNRNPR, HNRNPU, HNRNPUL1, HNRNPUL2, HP1BP3, HPRT1, HRNR, HS2ST1, HSD17B10, HSD17B12, HSD17B4, HSDL2, HSP90AA1, HSP90AA2P, HSP90AA4P, HSP90AB1, HSP90AB2P, HSP90AB4P, HSP90B1, HSPA12A, HSPA1B, HSPA1L,
HSPA2, HSPA4, HSPA4L, HSPA5, HSPA6, HSPA7, HSPA8, HSPA9, HSPB1, HSPBP1, HSPD1, HSPE1, HSPH1, HTATSF1, HUWE1, HYOU1, IARS1, ICAM1, IDH1, IDH2, IDH3A, IDH3B, IDH3G, IDS, IER5,
IFI16, IFIH1, IGBP1, IGF2BP1, IGF2BP2, IGF2BP3, IGF2R, IGHA1, IGHG1, IGHG2, IGHM, IGKC, IGKV1-5, IGSF8, IK, IKBIP, IKBKB, IKBKE, IKBKG, IKZF1, ILF2, ILF3, ILK, ILKAP, IMMT,
IMP3, IMPDH2, INPPL1, INTS1, INTS12, INTS13, INTS3, INTS6, INTS8, IPO13, IPO4, IPO5, IPO7, IPO8, IPO9, IQGAP1, IQGAP2, IQGAP3, IQSEC1, IRAK1, IRF3, IRGQ, IRS4, ISG15, IST1,
ITGA2, ITGA4, ITGA5, ITGB1, ITGB2, ITGB4, ITPK1, ITSN2, JUN, JUP, KANSL1, KARS1, KBTBD6, KCNH2, KCTD12, KCTD9, KDELR2, KDM1A, KEAP1, KHDRBS1, KHSRP, KIDINS220, KIF11, KIF21A, KIF27,
KIF2A, KIF2C, KIF4A, KIF5A, KIF5B, KIF5C, KIFBP, KLB, KLC1, KLHL12, KMT2D, KNL1, KPNA1, KPNA2, KPNA4, KPNB1, KRT1, KRT10, KRT13, KRT14, KRT15, KRT16, KRT17, KRT18, KRT19,
KRT2, KRT24, KRT3, KRT31, KRT32, KRT33B, KRT35, KRT4, KRT5, KRT6A, KRT6B, KRT6C, KRT7, KRT71, KRT73, KRT75, KRT76, KRT77, KRT78, KRT8, KRT80, KRT81, KRT82, KRT85, KRT9,
KTI12, KTN1, KYAT3, LAGE3, LAMB2, LANCL1, LARP1, LARP4, LARP4B, LARS1, LAS1L, LBR, LCP1, LDHA, LDHAL6A, LDHB, LDLRAP1, LENG9, LETM1, LETM2, LGALS1, LGALS3BP, LGALS7B, LGMN, LIMA1,
LIMS1, LIMS2, LIN7A, LMAN2, LMNA, LMNB1, LMO7, LONP1, LPCAT1, LPCAT2, LRPPRC, LRRC1, LRRC15, LRRC40, LRRC47, LRRC59, LRRC8C, LRRK2, LRWD1, LSM12, LSM14A, LSM2, LSM3, LUC7L, LUC7L2,
LUC7L3, LYAR, LYPLA1, LYPLA2, LYPLAL1, LYZ, LZTR1, M6PR, MACC1, MACF1, MACROD1, MACROH2A1, MAD1L1, MAD2L1, MAGED1, MAGED2, MAGEE2, MAIP1, MAN1B1, MAP1A, MAP1B, MAP1LC3B, MAP1S, MAP2K2, MAP2K3,
MAP2K4, MAP2K7, MAP3K1, MAP3K11, MAP3K3, MAP4, MAP7, MAPK1, MAPK13, MAPK14, MAPK6, MAPK8, MAPKAP1, MAPRE1, MARCKS, MARK1, MARK2, MARK3, MARK4, MARS1, MAT2A, MATR3, MAX, MBD3, MBNL1,
MCCC1, MCCC2, MCM2, MCM3, MCM4, MCM5, MCM6, MCM7, MDH2, MDM2, MDN1, ME2, MED1, MED10, MED11, MED12, MED12L, MED13, MED13L, MED14, MED15, MED16, MED17, MED18, MED19,
MED20, MED21, MED22, MED23, MED24, MED25, MED26, MED27, MED28, MED29, MED30, MED31, MED4, MED6, MED7, MED8, MED9, MELK, MEMO1, MET, METTL13, METTL18, METTL21C, METTL23, MGME1,
MICOS13, MICU1, MIF, MKI67, MKKS, MLEC, MLF2, MLH1, MLKL, MMP2, MMS19, MOB4, MOGS, MORF4L1, MORF4L2, MOV10, MPHOSPH10, MPP2, MRE11, MRM1, MRPL12, MRPL19, MRPL43, MRPL48, MRPL9,
MRPS12, MRPS14, MRPS16, MRPS18B, MRPS2, MRPS22, MRPS23, MRPS27, MRPS28, MRPS31, MRPS34, MRPS35, MRPS7, MRPS9, MRTO4, MSH2, MSH3, MSH5, MSH6, MTA1, MTA2, MTA3, MTDH, MTFMT, MTHFD1,
MTHFD2, MTPN, MTREX, MVP, MYBBP1A, MYC, MYCBP2, MYDGF, MYH9, MYL1, MYL6, MYL6B, MYO15B, MYO18A, MYO1B, MYO1C, MYO1D, MYO1E, MYO1F, MYO5C, MYO9A, MYO9B, NAA15, NAA38, NACA,
NACC1, NAP1L1, NAP1L4, NAPA, NARS1, NASP, NAT1, NAT10, NBN, NBR1, NCAPD2, NCAPD3, NCAPG, NCAPH, NCBP1, NCKAP1L, NCLN, NCOA7, NCOR1, NCOR2, NCSTN, NDC80, NDUFA10, NDUFA2, NDUFA5,
NDUFA8, NDUFB4, NDUFS1, NDUFS2, NDUFS3, NEDD1, NEDD4, NEDD8, NEK9, NELFA, NELFB, NELFCD, NELFE, NF1, NFIC, NFKB1, NFKB2, NIBAN1, NIBAN2, NIF3L1, NIP7, NIPBL, NIPSNAP1, NIPSNAP2, NME1,
NME2, NME2P1, NME4, NMT1, NOA1, NOC3L, NOC4L, NOLC1, NOM1, NOMO1, NOMO2, NONO, NOP14, NOP16, NOP2, NOP53, NOP56, NOP58, NOP9, NOS2, NOTCH1, NPM1, NQO1, NQO2, NR2C2,
NR2F2, NR2F6, NRDC, NRF1, NRG1, NSF, NSMAF, NSUN2, NSUN5, NTPCR, NUAK1, NUCLEOLIN, NUDC, NUDT1, NUDT16L1, NUDT21, NUF2, NUFIP2, NUMA1, NUP107, NUP133, NUP153, NUP155, NUP160, NUP188,
NUP205, NUP210, NUP214, NUP37, NUP85, NUP88, NUP93, NUP98, NXF1, OAT, OBI1, OBSL1, OCIAD2, OCRL, OGDH, OGDHL, OGT, OLA1, OLR1, OPLAH, ORC2, ORC3, OSBPL8, OSGEP, OTUD4,
OTULINL, OXSR1, P4HA1, P4HB, PABPC1, PABPC3, PABPC4, PABPN1, PACRG, PACS1, PAFAH1B2, PAFAH1B3, PAICS, PAIP2, PAK1, PAK4, PALM2AKAP2, PAN2, PARP1, PARP4, PARVA, PARVB, PAXBP1, PAXIP1, PBRM1,
PC, PCBD1, PCBP1, PCBP2, PCCA, PCCB, PCF11, PCM1, PCMT1, PCNA, PCNT, PDCD10, PDCD11, PDCD5, PDCD6, PDCD6IP, PDCL3, PDE4DIP, PDHA1, PDHB, PDIA3, PDIA4, PDIA6, PDLIM7, PDPK1,
PDXK, PEBP1, PECR, PEF1, PEG10, PEG3, PELO, PELP1, PES1, PEX14, PFDN2, PFDN5, PFDN6, PFKL, PFKM, PFKP, PFN1, PFN2, PGAM1, PGAM2, PGAM5, PGD, PGK1, PGM3, PGRMC1,
PHB1, PHB2, PHF5A, PHGDH, PHIP, PHLDB2, PHLDB3, PI4KA, PICALM, PIGK, PIK3R2, PIK3R4, PIM1, PIN1, PIP, PIP4K2A, PKM, PKN1, PKN2, PKP1, PKP3, PLAA, PLEC, PLIN3, PLK1,
PLOD1, PLOD3, PLRG1, PLS1, PLS3, PML, PMVK, PNKD, PNN, PNP, PNPLA6, POF1B, POGZ, POLD1, POLDIP2, POLE, POLR1A, POLR1C, POLR1G, POLR2A, POLR2B, POLR2C, POLR2D, POLR2E, POLR2F,
POLR2G, POLR2H, POLR2I, POLR2J, POLR2L, POLR3A, POLR3C, POLR3D, POLR3E, POLRMT, POP1, POP5, PPA1, PPA2, PPAN, PPFIA1, PPFIA2, PPFIA3, PPIA, PPIB, PPID, PPIF, PPIH, PPIL1, PPL,
PPM1D, PPM1G, PPME1, PPP1CA, PPP1CB, PPP1CC, PPP1R10, PPP2CA, PPP2CB, PPP2R1A, PPP2R1B, PPP2R2A, PPP2R2B, PPP2R2C, PPP2R2D, PPP2R3B, PPP2R5A, PPP2R5B, PPP2R5C, PPP2R5D, PPP2R5E, PPP3CB, PPP4C, PPP4R1, PPP4R2,
PPP4R3A, PPP4R3B, PPP4R4, PPP6C, PPP6R1, PPP6R3, PPT1, PRCC, PRDX1, PRDX2, PRDX3, PRDX4, PRDX5, PRDX6, PRKAA1, PRKAA2, PRKAB1, PRKAB2, PRKACA, PRKACB, PRKAG1, PRKAG2, PRKAR1A, PRKAR1B, PRKAR2A,
PRKAR2B, PRKCA, PRKCD, PRKCI, PRKCSH, PRKD1, PRKDC, PRKG1, PRKN, PRMT1, PRMT5, PRP4K, PRPF19, PRPF3, PRPF31, PRPF38B, PRPF39, PRPF4, PRPF40A, PRPF6, PRPF8, PRPH, PRR14L, PRR4, PRRC2C,
PRSS1, PSD4, PSIP1, PSMA1, PSMA2, PSMA3, PSMA4, PSMA5, PSMA6, PSMA7, PSMB1, PSMB2, PSMB3, PSMB4, PSMB5, PSMC1, PSMC2, PSMC3, PSMC4, PSMC5, PSMC6, PSMD1, PSMD11, PSMD12, PSMD13,
PSMD14, PSMD2, PSMD3, PSMD4, PSMD5, PSMD6, PSMD7, PSMD9, PSME3, PSME4, PSPC1, PSTPIP2, PTBP1, PTBP2, PTBP3, PTCD3, PTGES2, PTGES3, PTGR3, PTGS2, PTK2B, PTPA, PTPN1, PTPN11, PTPN14,
PTPN23, PTRH2, PUF60, PUM1, PUM2, PURA, PUS1, PUS7, PWP1, PYCR1, PYCR2, PYCR3, PYGB, PYGL, QARS, QKI, QPCT, QPCTL, R3HCC1, RAB10, RAB11A, RAB11FIP5, RAB14, RAB15, RAB1A,
RAB1B, RAB2A, RAB2B, RAB33B, RAB35, RAB39A, RAB7A, RABGAP1, RAC1, RAC2, RACGAP1, RACK1, RAD18, RAD21, RAD50, RAE1, RAF1, RALY, RAN, RANBP1, RANBP2, RANBP6, RANGAP1, RAP1B, RAP2B,
RARS1, RASSF5, RAVER1, RB1, RBBP4, RBBP5, RBBP6, RBBP7, RBM10, RBM12B-AS1, RBM14, RBM15, RBM17, RBM22, RBM25, RBM26, RBM28, RBM3, RBM34, RBM39, RBM4, RBM42, RBM45, RBM4B, RBM7,
RBMX, RBMXL1, RBMXL2, RBX1, RCBTB1, RCC1, RCC2, RCN1, RCN2, RCOR1, RCOR2, RCOR3, RDX, RECQL4, RFC1, RFC2, RFC3, RFC4, RFC5, RFX1, RFX5, RHBDD2, RHOC, RHOT1, RHOT2,
RIF1, RING1, RIOK1, RNF130, RNF17, RNF2, RNF32-DT, RNGTT, RNH1, RNMT, RNPEP, RO60, ROCK2, RPA1, RPL10, RPL10A, RPL10L, RPL11, RPL12, RPL13, RPL13A, RPL14, RPL15, RPL17, RPL18,
RPL18A, RPL19, RPL21, RPL22, RPL23, RPL23A, RPL24, RPL26, RPL26L1, RPL27, RPL27A, RPL28, RPL29, RPL3, RPL30, RPL31, RPL32, RPL34, RPL35, RPL35A, RPL36, RPL37A, RPL38, RPL4, RPL5,
RPL6, RPL7, RPL7A, RPL8, RPLP0, RPLP1, RPLP2, RPN1, RPN2, RPP30, RPS10, RPS11, RPS12, RPS13, RPS14, RPS15, RPS15A, RPS16, RPS17, RPS18, RPS19, RPS2, RPS20, RPS21, RPS23,
RPS24, RPS25, RPS26, RPS27, RPS27L, RPS28, RPS29, RPS3, RPS3A, RPS4X, RPS4Y1, RPS5, RPS6, RPS6KA1, RPS6KA2, RPS6KA3, RPS6KA4, RPS6KA6, RPS6KB2, RPS7, RPS8, RPS9, RPSA, RPTN, RRBP1,
RREB1, RRM1, RRP1, RRP12, RRS1, RSL1D1, RSU1, RTCA, RTCB, RTN4, RTRAF, RUNX1, RUVBL1, RUVBL2, RXRB, S100A10, S100A11, S100A16, S100A2, S100A7, S100A8, S100A9, SACK1H, SAFB, SAFB2,
SAMHD1, SAR1B, SARNP, SARS1, SART1, SART3, SCAF4, SCAF8, SCAMP3, SCAP, SCCPDH, SCFD2, SCO2, SCRIB, SCYL1, SCYL2, SDCBP, SDF2L1, SDF4, SDHA, SDHB, SEC16A, SEC22B, SEC23A, SEC23B,
SEC24A, SEC24B, SEC24C, SEC31A, SEC31B, SEC61A1, SEC61B, SEC63, SEH1L, SENP3, SEPTIN7, SEPTIN9, SERBP1, SERPINA12, SERPINB12, SERPINB13, SERPINB2, SERPINB3, SERPINB4, SERPINB8, SERPINH1, SERTAD4, SETX, SF1, SF3A1,
SF3A2, SF3A3, SF3B1, SF3B2, SF3B3, SF3B4, SF3B5, SFI1, SFN, SFPQ, SFXN1, SFXN3, SGO1, SGO2, SGPL1, SH3BP1, SH3BP4, SHC1, SHC2, SHMT1, SHMT2, SHOC2, SHROOM3, SIK2, SIK3,
SIKE1, SIN3A, SIRT7, SKA1, SKA2, SKA3, SKP1, SLC16A1, SLC1A3, SLC1A5, SLC25A1, SLC25A10, SLC25A11, SLC25A12, SLC25A13, SLC25A19, SLC25A21, SLC25A22, SLC25A24, SLC25A3, SLC25A33, SLC25A4, SLC25A42, SLC25A5, SLC25A6,
SLC2A1, SLC39A7, SLC3A2, SLC7A5, SLFN5, SLIRP, SLIT2, SLMAP, SLTM, SMAP1, SMARCA2, SMARCA4, SMARCA5, SMARCAD1, SMARCB1, SMARCC1, SMARCC2, SMARCD1, SMARCE1, SMC1A, SMC2, SMC3, SMC4, SMCHD1, SMG5,
SMG7, SMN2, SMU1, SNAPC4, SND1, SNRNP200, SNRNP27, SNRNP40, SNRNP70, SNRPA, SNRPA1, SNRPB, SNRPB2, SNRPC, SNRPD1, SNRPD2, SNRPD3, SNRPE, SNRPF, SNRPG, SNU13, SNUPN, SNW1, SNX12, SNX2,
SNX3, SON, SOX15, SPAG17, SPATA7, SPATS2L, SPEN, SPIN1, SPR, SPTAN1, SPTBN1, SPTLC1, SQOR, SQSTM1, SREK1, SRI, SRM, SRP14, SRP19, SRP54, SRP68, SRP72, SRP9, SRPK1, SRPRA,
SRPRB, SRRM1, SRRM2, SRRT, SRSF1, SRSF10, SRSF11, SRSF2, SRSF3, SRSF4, SRSF5, SRSF6, SRSF7, SRSF9, SSB, SSBP1, SSR1, SSR3, SSR4, SSRP1, SSUH2, STAB1, STAG1, STAG2, STAT1,
STAT2, STAT3, STAT5B, STAU1, STBD1, STIP1, STK10, STK24, STK25, STK3, STK33, STK38, STK4, STMN1, STOM, STON2, STRAP, STRBP, STRIP1, STRIP2, STRN, STRN3, STRN4, STT3A, STUB1,
STXBP2, SUB1, SUCLG1, SUGP2, SUGT1, SUMO1, SUMO2, SUMO3, SUN2, SUPT16H, SUPV3L1, SURF4, SUZ12, SYK, SYMPK, SYNCRIP, SYNE1, SYNE2, TAB1, TACSTD2, TAF12, TAF15, TAF5L, TAF9, TAGLN2,
TANC2, TANK, TAOK1, TARDBP, TARS1, TARS2, TBC1D15, TBC1D2B, TBK1, TBKBP1, TBL1X, TBL1XR1, TCERG1, TCP1, TDRD12, TECR, TENM3, TEX10, TF, TFAM, TFB2M, TFG, TFIP11, TFPI, TFRC,
TGM1, TGM3, THAP1, THBS1, THOC1, THOC2, THOC6, THRAP3, TIA1, TIAL1, TIMM13, TIMM23, TIMM50, TIMM9, TIMMDC1, TJP1, TJP2, TLN1, TLN2, TMC1, TMED10, TMED2, TMED9, TMEM109, TMEM160,
TMEM214, TMEM33, TMEM94, TMLHE, TMOD3, TMPO, TMX1, TNFAIP2, TNIK, TNK1, TNK2, TNPO1, TNPO2, TNRC6B, TOMM22, TOMM34, TOMM70, TOP1, TOP2A, TOR1AIP1, TOX4, TP53, TP53BP1, TPI1, TPM1,
TPM3, TPM4, TPP1, TPR, TPX2, TRA2A, TRABD, TRAF1, TRAF3IP3, TRAF6, TRAFD1, TRAP1, TRIM21, TRIM28, TRIM45, TRIP12, TRIP13, TRMT112, TRMT1L, TRMT2A, TRMT6, TRMT61A, TRRAP, TRUB1, TSG101,
TSGA10, TSLIG3A, TSLIG3B, TSN, TSPAN10, TSPYL4, TSR1, TSR2, TTBK2, TTC27, TTC8, TTC9C, TTF2, TTK, TTLL12, TTN, TUBA1A, TUBA1B, TUBA1C, TUBA3E, TUBA4A, TUBAL3, TUBB, TUBB1, TUBB2A,
TUBB2B, TUBB3, TUBB4A, TUBB4B, TUBB6, TUBB8, TUBG1, TUBGCP2, TUBGCP3, TUBGCP4, TUFM, TUT4, TWF1, TXN, TXNDC5, TYMS, U2AF1, U2AF2, U2SURP, UBA1, UBA5, UBA52, UBA7, UBAP2L, UBASH3B,
UBB, UBC, UBE2M, UBE2N, UBE2NL, UBE2Q1, UBE2S, UBE3C, UBL4A, UBL5, UBN1, UBR2, UBR4, UBR5, UCHL5, UCK2, UFL1, ULK3, UMPS, UNC45A, UNC80, UPF1, UPF2, UQCRC1, UQCRC2,
USO1, USP10, USP15, USP24, USP28, USP39, USP48, USP7, USP9X, UTP14A, UTP18, UTP3, UTP4, UTP6, UTRN, VAMP8, VAPA, VAPB, VARS1, VARS2, VASP, VAT1, VAV2, VBP1, VCAM1,
VCL, VCP, VDAC1, VDAC2, VDAC3, VHL, VIM, VKORC1, VPS33A, VPS33B, VPS35, VPS36, VPS4A, VPS51, VPS52, VPS53, VPS54, VRK1, VSIG8, VTA1, VTN, WAPL, WASF1, WASF2, WASHC5,
WBP2, WDR11, WDR18, WDR33, WDR36, WDR45B, WDR48, WDR5, WDR6, WDR62, WDR74, WDR77, WDR82, WIZ, WRNIP1, XAB2, XPNPEP3, XPO1, XPO4, XPO5, XPO6, XPO7, XPOT, XRCC4, XRCC5,
XRCC6, XRN1, XRN2, YAE1, YARS1, YBEY, YBX1, YBX2, YBX3, YEATS4, YES1, YLPM1, YME1L1, YTHDC2, YTHDF2, YWHAB, YWHAE, YWHAG, YWHAQ, YWHAZ, YY1, ZBTB21, ZBTB7C, ZBTB9, ZC3H11A,
ZC3H15, ZC3H4, ZC3HAV1, ZC3HC1, ZCCHC3, ZCCHC8, ZFP91, ZFR, ZFYVE27, ZMPSTE24, ZMYM2, ZNF121, ZNF207, ZNF281, ZNF326, ZNF516, ZNF568, ZNF638, ZNF787, ZNRD2, ZWILCH, ZYX
